TP53TG3C (Homo sapiens): relations recorded in curated interaction databases

TP53TG3C interacts with LRRK2 (IntAct) [PMID 24947832].